# 4-FORMYLBENZOIC ACID

Organism: Homo sapiens
Source: DSigDB
Evidence: ChEMBL activity

Targets (1):
- ALDH1A1 (aldehyde dehydrogenase 1 family member A1): Potency 22387.2 nM
